# negative regulation of GDF15-GFRAL signaling pathway

Organism: Homo sapiens
Source: Gene Ontology annotations
Aspect: biological process
Evidence codes: IDA direct assay

Any process that stops, prevents or reduces the frequency, rate or extent of GDF15-GFRAL signaling pathway.

Genes annotated directly (1):
- MMP14 (matrix metallopeptidase 14): involved in, IDA PMID:35177851

Identifier: GO:0160145
Parent terms: is a negative regulation of signal transduction; is a regulation of cellular response to stress
Regulates: negatively regulates GDF15-GFRAL signaling pathway
